Natural killer cell, Thymus
Mus musculus, CellMarker 2.0

Cell Ontology: CL:0000623
Papers: Single-cell RNA-sequencing identifies the developmental trajectory of C-Myc-dependent NK1.1 - T-bet + intraepithelial lymphocyte precursors. Mucosal immunology 2019 (PMID 31712600) | Multidimensional molecular controls defining NK/ILC6 identity in cancers. Seminars in immunology 2020 (PMID 33272899)
Tissue: Thymus
Condition: normal

Marker genes (3):
- Cd69 (CD69 antigen): review (PMID 33272899)
- Klrb1c (killer cell lectin-like receptor subfamily B member 1C): experiment (PMID 31712600)
- Klrk1 (killer cell lectin-like receptor subfamily K, member 1): experiment (PMID 31712600)
